TFE3
Homo sapiens, Harmonizome dataset JASPAR Predicted Human Transcription Factor Targets 2025

transcription factor binding to IGHM enhancer 3. This gene encodes a basic helix-loop-helix domain-containing transcription factor that binds MUE3-type E-box sequences in the promoter of genes. The encoded protein promotes the expression of genes downstream of transforming growth factor beta (TGF-beta) signaling. This gene may be involved in chromosomal translocations in renal cell carcinomas and other cancers, resulting in the production of fusion proteins. Translocation partners include PRCC (papillary renal cell carcinoma), NONO (non-POU domain containing, octamer-binding), and ASPSCR1 (alveolar soft part sarcoma chromosome region, candidate 1), among other genes. Alternative splicing results in multiple transcript variants. [provided by RefSeq, Aug 2013] (NCBI Entrez Gene Database, 7030)

Link: https://ncbi.nlm.nih.gov/gene/7030
Set type: transcription factor
Association: target gene-transcription factor associations predicted using known transcription factor binding site motifs
Measurement: association by computational motif search

Genes (1517):
GET4, H4C15, ZNF679, ZNF212, CDK5RAP3, LAMP1, TRIM50, FKBP6, NOSTRIN, H2AC11, FAM25G, TEX28, TKTL1, MX1, SGK3, GTPBP6, SLC25A31, XKR9, CLCN7, PPY, ENTHD1, FAM174C, PROC, GDNF, DHDDS,
MYOCOS, RNF138, BCL2L13, PRSS38, OXA1L, OR11A1, NAGLU, NKIRAS1, VN1R5, PKN1, MMACHC, CENPS-CORT, TRIM74, RAB26, H3C13, BAX, ILF3, RNASEK, DVL2, THAP8, WDR62, GALNS, LACTB2, KAT5, RRAGB,
HNRNPH2, PIP4P1, PCNX4, CSTB, TUG1, MORC2, SLC39A13-AS1, CIART, MRPL43, NAPSA, NDUFAF1, LAMTOR5, SIRT2, TSNARE1, CCL18, ATP7A, PGK1, PNMA6A, CTSD, CYGB, LIMK1, PRR20E, CCNYL1, NMRK2, TTC24,
SPDYE16, PLEKHG4, LRTM1, EIF5AL1, KRTAP2-3, SNRNP35, CC2D1B, CD22, DCDC2, SDE2, HSFX1, OR2H1, MS4A5, CADPS, SFTPA2, VPS72, NPIPB12, COPS4, RBSN, KYAT1, LNX1, CCDC182, SCYGR3, ZG16, HECA,
COL26A1, CTDP1, MICOS10, SRGAP2, RPH3A, TSPAN16, SLK, FZR1, N4BP1, KLC3, AZU1, CXCR1, GOLGA8B, FAM184B, PNMA3, PRPF18, TRIM6-TRIM34, ZNG1A, IGF2R, MTHFR, PICALM, CUTA, AMDHD2, SNRPA, MED28,
SYT12, GLYR1, DHX35, VPS11, FNIP1, HSPBAP1, SLC25A13, H2AB2, GTF2A1, EIF4G1, EPS8L2, TMEM171, ZNF814, TESMIN, ALDH3B2, PSG8, BPIFB6, WDR55, BEX3, ATP6V1G1, KCNU1, PLD6, TKTL2, ZNF789, DNPH1,
LMTK2, AMN1, KDM6A, MRPL49, FAU, NAGPA, GMPPB, KRTAP9-3, WSB1, KLRG1, ZNF738, EGFL7, GNPDA1, SHMT1, GIMAP5, DIP2B, COLEC11, MRRF, BOK, RNF227, TEDC2, ZAR1L, RNF7, LONP1, RBM18,
CIPC, ZNF75A, RMND1, DCPH1, TNRC6A, LYG2, MAX, LRFN4, VPS35, SLC23A1, GPRC6A, MBTD1, IL34, TPSB2, OLAH, TANK, HELT, DOK3, PSG3, PSG11, RAD23A, KRTAP2-2, PPP1R1B, CSP2, TTLL4,
DNAJC13, FFAR2, GOLGA6L2, IL32, ISG15, HUS1, CHID1, SPATA45, KLF9, ARF6, BZW2, RPAP1, GDPD3, LDHD, MRPL33, ZNF438, ADCK1, UBA52, GGA2, SYNE4, PNMA5, RPEL1, HOOK1, SULT1A4, DAZAP1,
GALP, NFRKB, MYH7B, CLCF1, GRM1, SLC13A3, KRTAP12-4, FAM114A2, MFAP3, TSPAN32, PEX3, CTSF, PRDX3, PPP2R3B, NPIPB11, RNASE7, DCAF4L2, BATF2, ARRDC5, PIK3R3, MYDGF, CELA3A, ACSM2A, AKR1B10, CAPN8,
SULT1A3, LY6E, KRTAP13-2, CENPE, GDAP1, FRMD4A, GMEB1, IL3RA, GAGE12C, GAGE1, GAGE13, GAGE12H, GAGE12J, GAGE12D, GAGE12E, GAGE12F, GAGE12G, GAGE2E, GAGE2A, FN3K, LDAH, GPAA1, CD300LF, DDX18, MCCC2,
SGCA, DOC2A, FANCG, TMEM92, POLR2J3, SPMIP10, TNFRSF6B, RYR1, COQ6, DRAXIN, TJP3, RND3, TAF4B, ARMC1, SH3BP5, FAM161B, FAM90A1, NDUFB8, PRTN3, GPC2, CERS1, SCYGR7, IL9R, CEACAM20, AHCYL1,
FOLR2, UMOD, PINX1, SLC66A2, FXYD1, MAPRE1, LRRC9, DZIP1, GPR37L1, GNA13, HM13, LACRT, GOLGA6C, REXO2, DOCK1, NHLRC1, ADNP2, HTATIP2, CCL17, FAHD2B, IKBKG, PWWP3A, UFC1, DNAJC15, TLR2,
LTBP4, SPTBN1, SPDYE6, NACA, CARNS1, ENO1, MAP1LC3C, SYNCRIP, HS3ST1, SDR9C7, HDAC11, PTDSS2, ATP2A2, MPC1L, GCSH, NLRP12, ACOD1, SRMS, PLVAP, ZNF534, MTUS1, PRR5-ARHGAP8, DHX34, ANKRD42, MTHFD2L,
CHAMP1, GABPB2, CDC42SE1, KCNMB3, FCRLB, NPB, TRA2A, NR1I3, AP5S1, CYP4B1, TM4SF20, POLA1, ZC3H15, PRSS55, GPHRA, GIN1, KCNF1, ACP5, SNRPD2, LPP, ANGPTL4, NLRP7, SNX5, RRP1B, TM4SF19,
GALNT15, TMPRSS4, CKMT2, HRAS, ZNF382, SCGB1D4, GLI3, NIP7, SPDYE4, IPO7, CSRP1, RNASE1, NFKBIZ, ZNF761, PATL1, POP7, G6PC3, BMERB1, LY9, MED30, HPS5, GIGYF1, CLCN6, WASHC2A, WASHC2C,
TSR3, GNPTG, ZFYVE26, MCOLN1, UBE2B, CDKL3, ARFGEF2, CCND3, UBE2Q1, ATG3, SGO1, PHF20L1, WWP2, ATP6V1H, SIRT1, GNS, TBC1D30, AP5Z1, HEXA, GMNN, TMEM116, ATP6V0D1, VPS33A, NEURL2, ZMYND12,
FOXRED2, CUL5, LAMTOR1, TOMT, RRAGC, AGTRAP, NAT8, OSGEP, HABP4, PLBD2, VXN, MRPL37, PIP4K2C, RRAGD, COA7, OLFM2, FMR1, ZNF367, CREBRF, CCDC154, TMEM219, MCM7, COX7B2, MORC3, MRAS,
MTM1, TNS3, DUSP12, ZNF207, TAF6L, IP6K1, SPINK9, JCAD, USP48, TBC1D17, CNDP1, ATP5ME, MTMR9, ARMCX5-GPRASP2, VAC14, MAFG, PSME3, ABCA9, BLOC1S3, BEX2, ZMYM1, ATIC, TCN2, AGO3, TERB1,
GPR15LG, TMEM42, NSMCE2, WASHC5, SLFN14, CHMP4B, SCLY, SLC61A1, HNRNPA3, ZBED6, ZC3H11A, SCARA3, HOXB4, GNB2, PNPLA8, MPZ, BEND3, DAG1, DYM, CLPSL2, GABARAPL1, ORC6, UVRAG, STMN1, ACD,
OPN1MW3, LHFPL7, LRIG3, APOC2, NYAP1, SLC25A33, PLPP2, TMEM108, LZTS1, RGS1, CENPP, AGTR1, RPUSD4, SIRAL1, ZZZ3, RCCD1, CD70, ETFBKMT, CXCR6, HMGN1, ZNF575, RNF8, ZNF429, GHDC, UBE2D4,
URGCP, GRPEL2, F7, SMCR8, SLC12A8, RTF1, UTP18, DDX49, EIF3B, SNX8, CPNE2, ZFP57, CYTH4, TIGD7, AVEN, SCO2, SNAI1, RBMY1D, TRMO, TCEAL8, CETN1, CCDC169, CCDC169-SOHLH2, RLF, GEMIN5,
CEP15, GALC, PDCD6IP, ALDH3B1, ATXN3, CTAGE8, TEC, ZNF324, GPNMB, NFX1, DAPK2, HABP2, DNASE1L3, H2AB1, NFKBIB, YBX1, CD248, MMAB, MVK, HNRNPCL4, RBM19, UBA5, NKAIN1, ODF2, NSD1,
MTDH, SPG21, PRICKLE3, ACAP3, FAM47E-STBD1, REEP4, KLHL7, ZFY, TCL1B, SAR1B, SEC24A, ZSCAN10, EGLN2, PTEN, GLMP, ATP5F1D, CCL3, TESK2, WNT10A, JUN, MCTS2, ADGRE5, HINFP, ZAN, GATA4,
ASXL2, ARL2, CRHBP, DAZAP2, SMIM30, GPRC5C, IL17C, CFH, ASNS, ZMAT3, RHOD, GNL1, LRRC37A2, GTF3A, AFG1L, ADM, SEC14L3, HERPUD1, PRPF19, DDX39A, TDRD12, NINL, NECAP2, PLTP, NANOS1,
MYL6B, TNFRSF1B, FNIP2, HHAT, NEUROD2, MUC5AC, TC2N, GREM2, ZNF707, DENND1A, MOSPD1, MASP2, NDUFAB1, SPNS1, DDHD2, SENP6, USP36, OR5C1, OR10H1, RAET1G, ATP8A2, DDX19B, AARS1, IFT122, BTC,
GPD1, DUSP3, CDKN2C, DPEP3, ANKRD33, TMEM191C, RNFT2, SMYD3, SLC4A8, CRB3, FAM151B, ZC3H4, TMEM269, ATP6V0E1, ARL6IP1, KLF6, UBE2E1, MAP2K1, TIPIN, IRAG2, ECD, APOBR, TMEM156, AKAP12, ISOC2,
NUPR1, TRIT1, FUT3, TBL1XR1, NFILZ, TRAPPC5, ZCCHC8, PFKL, PHYHIP, SH2D1A, PTRH2, WWOX, NELFCD, GHITM, XRCC3, ZFYVE21, PARP3, LY96, BDNF, STC2, TTC7A, SH2D1B, PNPLA2, SLC30A5, SCAMP3,
BRWD1, FAM163B, RAB39A, SELENOP, ATP6V1E1, SPZ1, CAMLG, LRRC3C, HMGA2, RFC4, TAF1A, VBP1, PSMG1, FBF1, CEL, CCDC69, HBG2, TRMT112, PRDX5, SOAT2, ACTMAP, CMIP, CDKL2, C5AR2, ITIH2,
DNAJC5, ZNF341, CARHSP1, HERC6, FAM32A, SPTLC3, TOR3A, PPP1R3C, HSF2, DHX36, ZNF844, LILRA4, TRIM63, PCDHA6, SUV39H1, STX3, SHCBP1, EVL, XAGE1A, REG4, GNG14, CXCL11, SNX29, ATP6AP1, ACTR5,
DPRX, TAF10, PPM1E, HNRNPM, OR1R1, UQCR11, THBS2, MEI1, FHL5, RFT1, CNEP1R1, GP1BA, HLA-E, ATAD1, BFSP2, MAF1, IFRD2, CCDC77, KDM5A, UCHL1, FHIT, ADAMTS13, ARHGAP30, NKX2-6, TMEM150B,
ARF4, FAM50B, SMIM19, CCL14, TBX5, SYS1, DDTL, IGFBP2, ZNF420, ATP5IF1, BTN3A1, YAP1, KDM4C, KCNJ6, ZNRF2, COLEC10, GALNT12, MARCHF2, BTNL8, HMGXB4, WDR35, SLC7A3, PRNP, CBFA2T2, TACC2,
FHIP2B, PNKD, TRHR, ABCC1, CCDC22, KCNK18, STAG3, FRMD8, ACOT4, MIPEP, MBLAC1, CCT6B, LILRB1, HSH2D, IZUMO2, CHGA, KRTAP19-1, MMP26, PRAMEF26, ESCO2, CLRN2, ZBTB24, PIDD1, CHMP2A, THOC5,
AK8, WDR5, IL4, OR1L8, TXLNA, RNF10, GPSM1, PGRMC2, MED26, SH2D6, CTNNA1, HAGH, CDPF1, PHTF2, NOCT, MZB1, CTBP2, PCDHA4, PVALEF, NPRL3, SPEGNB, TTR, KLHL34, CLSTN3, SSX5,
NRBP1, IFITM2, SLC4A9, UQCRC1, PP2D1, ITIH1, DRG2, PER1, NLRP4, PCSK2, ACOX3, ADAT2, OCM2, TFR2, GZMM, MAPRE2, NBPF6, SMIM47, PAGE1, MRPS35, SKIDA1, PSMB7, NTAN1, GCFC2, MPP2,
TUBA4B, URAD, CCDC144A, RPL7A, MED22, LTF, HMGN4, NKX1-2, FEM1C, PNMA8A, PLA2G3, SAXO4, CEACAM21, ZNF260, RPL3L, NPIPB3, NPIPB4, PLCG2, SCYGR8, SLMAP, CLEC4C, ERC2, GOLGA6L7, NME4, RAB11FIP5,
HYLS1, C1QC, ZNF441, THUMPD3, KRT72, PDPR, TAF6, TMEM39B, PSG9, FAM216A, ATP5MC1, H2BK1, GLDN, MAVS, RERG, GARIN1A, PEX11A, WDR93, CPLX3, CALB1, MIX23, RAB10, BRK1, ALPP, PDE8A,
RPL7L1, PHF8, EBLN1, GPHN, PNLDC1, FSTL4, MCPH1, BRIX1, CIAO1, TMEM127, NPM3, ZER1, SNRPE, ANKHD1-EIF4EBP3, ANKHD1, ZNF239, SCRG1, SSX7, GCH1, TUBB2A, ZNF835, TNR, CLSTN2, PER3, CNTNAP4,
SCNN1D, DDIT3, SH2D3C, CSNK1E, SAA2, SLC9C2, ZSWIM1, TMEM167B, STAT5A, SOS1, H2BC4, B3GALT1, DDX43, ZNF723, PRAMEF9, PRAMEF11, PRAMEF6, PRAMEF4, OTULIN-DT, PDE4C, EMID1, KRT36, XPOT, KCNN1, CD55,
TP53I13, BTF3L4, HSD17B13, FAM3B, AZIN1, PI16, SSX1, CASS4, SYT16, TIMM44, MAP4K2, CGGBP1, RSPH9, RERE, LIMS1, SNX22, SERPINF1, GPR160, MUC3B, PIWIL4, COG3, KLHL31, DUSP13B, DUSP13A, YIPF2,
TIMM29, OR4F6, DNAH14, IFRD1, SH2B2, ARL14EPL, MT1G, TMEM102, IL18RAP, SLC38A3, SNAPC2, PDPK1, ARHGEF18, CSNK1G2, LDHA, CHI3L2, IPCEF1, SCYGR4, MAP3K2, GPN3, LTBP1, ZNF829, ZNF568, KLHL38, PPP1R27,
MSL3B, ATCAY, CD5L, CCDC197, PLIN5, ACTL8, PRSS53, UBTFL1, LHFPL2, NBPF8, FGFRL1, PCYT1B, OR10H3, SRGAP1, TMEM278, PMPCB, CRIPTO3, LOC124905743, PRPF38B, NUP50, SULT6B1, MRI1, KCNJ2, CA7, NFAT5,
RETN, ZNF730, GNAT2, DEFB104A, RNF207, ZNF628, TAGLN2, EMCN, RCBTB2, OR10G3, BTBD2, SH2D5, FBXO38, LRRC8A, TSC22D2, RNF186, CENPM, SMIM45, GJB1, FXYD6-FXYD2, MYD88, DLGAP5, PHOSPHO2, KLHL23, CFAP210,
SMIM38, SUPT16H, SIRT4, KCNG1, RPP38, PRDM15, SLC33A2, SYCP2L, KLHL9, DHX40, MFGE8, MDM4, PLOD3, JAK1, ARSL, DHRS7B, KRT78, GLOD5, PYDC1, TCF7, ANAPC7, SLC24A5, CAND1, PER2, SPATA31C2,
CLTB, EZHIP, DUOX1, TTLL2, CHTF18, ANXA8L1, SLC44A2, SEC23A, FAM234A, RPL36, SPSB1, BPY2C, PCBP4, ITFG1, AGRN, S100A14, IGFN1, ITGBL1, ATF7IP2, GRIFIN, RGPD1, IZUMO4, MOB3A, AAAS, BANF2,
SPPL2B, LSM7, MISP3, KCTD20, PXT1, TMEM109, KIF15, ZBTB35, IDH3B, ZNRF3, BEST4, CCT6A, PSPH, BRSK1, HACD3, ERLIN2, CCM2, WDR77, NENF, HIGD1C, LSM10, HPD, GNA11, MCTS1, SPEM3,
RPP14, HTD2, PTCRA, SRARP, SYNPO2L, CD200, CCR1, PRP4K, ITIH6, OR6C74, SMARCD1, POLR3A, SECISBP2, ACADSB, IKZF5, MLH3, ADRA1B, ZNF83, VHLL, FUNDC2, OR2M4, KCNK16, SIGLEC7, KIF3B, RXRA,
LRCH3, ATG101, PCDHA2, CTHRC1, CYB5B, GALNTL6, OR2A2, AKNA, ATP2C1, SMOX, KIN, JPH1, ZNF565, DCTN5, PALB2, PPP1R26, SGTA, DIS3L2, HSFX2, TAC4, PRDM9, ST3GAL4, UGT2B7, LPO, AMZ1,
PKD1L2, PPIP5K2, SLC46A1, PKMYT1, NLRP14, ZNF214, CXCL17, RPS19, VPS25, PSG5, RAB9B, CT45A8, NLRP5, HOMER2, RAMAC, SCYGR5, NUP98, PGAP2, SPATA46, SETD6, ATP6V1B2, OPN3, ADRB3, N4BP3, GSTCD,
SNTB2, UHRF1, GSDMB, CORO1A, FERMT3, HDAC6, TMEM165, MAPK8IP1, RUBCNL, EPRS1, TTYH3, CIITA, CPA4, F2RL3, SLC25A3, REELD1, FCMR, MS4A15, BFAR, PARN, MLF1, GSDMC, PCDHGA8, NCR3, PNLIPRP2,
PDZD8, ABCF3, SH3GLB1, DPEP1, ZNF771, CLEC20A, LILRA6, SLC25A19, PCBP1, TYR, FRRS1, SLC25A21, WFDC3, DNTTIP1, DNAJC2, FAM153A, METTL13, TLR4, TLX2, CDY2B, WDR73, STPG1, UBP1, SCYGR6, TMEM123,
FAM43A, CCNI, CDY1B, OR13J1, ADCK2, TSPY10, MRPS17, BBS5, TMEM31, FUT5, WDR72, ZNF529, DAND5, MLANA, YEATS4, WDR89, NECTIN2, HTRA3, USP17L2, AQP10, BATF, FARP1, ASB2, ZNF165, PXDNL,
HGS, MID1IP1, BTNL9, ERCC6, UGT2B4, ELP3, PADI4, GRK3, H3C7, SLC25A30, ZNF57, WASHC3, ALPK3, DEFA4, SMIM11, EPB41L5, SAYSD1, LIMS3, SSU72L5, MOG, RNASEH2C, KDSR-DT, RGS5, RHOT2, ZNF197,
OIT3, IQGAP1, GAA, PLD3, ITGA7, BLOC1S1, SBNO1, UBAP2, MARCHF8, TAF8, TDG, UQCC6, CHCT1, NUP188, SLC35B2, DOLK, TEX12, ARHGAP12, TULP4, MAPK3, GATD1, DNAJC16, RIMOC1, COMMD9, SPPL3,
ARMCX6, LIN52, TRIM55, PPCS, ZC3H18, ZNF507, SLC35F6, CENPA, EME1, MRPL41, LPIN2, DEPDC1, USP9X, SNRPC, BRDT, PIAS4, LRRC58, HACL2, HOXA11, SLC8B1, DNAJC8, ORAI1, CHAF1A, NIT1, PFDN2,
CDK7, SYNRG, MTCH1, FKBP5, HSDL1, DNAAF1, COMMD8, VN1R2, DGCR6L, SECTM1, WDR6, UGT1A1, SLC25A23, LNPK, FAM3A, TTC29, CBX6, PSTPIP1, COMMD3-BMI1, KCNE4, QTRT1, KATNAL2, CEP162, NSUN7, PEPD,
GIGYF2, TRUB2, HELQ, MRPS18C, VPS16, PVRIG, ZBTB4, POLR2A, RELB, TRPM7, GATA5, AQP5, SLC25A12, METAP1D, MTLN, CSF3, OSBPL1A, AFF4, CEP95, ZNF74, MSANTD1, RENBP, PWP1, ABCB8, PMVK,
SUPV3L1, SUMF1, NPTN, CD2BP2, PRMT3, PES1, LRRC37A3, GAREM2, RBM15B, CACUL1, KLF15, ATP6V1D, PPP1R3B, NPIPA6, PLEKHG2, DHRS12, SUMO2, PAGE5, IST1, ISLR2, TEX10, RSPRY1, RAB21, PSME3IP1, STX6,
FAM117A, KAT7, CEP63, AVL9, YBX2, CABLES2, SSTR1, CHMP5, NOL8, TRIM8, PRKCE, UNC13D, ACAP1, NUDT10, KRTAP9-2, FABP9, CLCN1, DLX2, CCAR1, UBE4B, KIAA0586, TOPORS, SMC3, GYG1, RANGRF,
ACYP1, PNPO, PSG2, PPM1H, SLC38A7, DNAJB9, THAP5, ACOT6, MFF, ATP6V1C1, LGALSL, SYPL2, SHOC1, TMPPE, RAB22A, GLB1, POLR2H, SYNJ2, THUMPD2, SLC35E3, SCRN1, PRMT9, COMTD1, THNSL1, DUSP8,
NRBF2, RABEP1, UTRN, KHSRP, MOGAT1, ZNF775, ZNF280A, NANP, SNX13, KRTAP10-10, SF3B1, OTUD1, TCEAL6, YTHDC1, PPT1, CSAG2, CATSPERD
